Gene set: Deafness, Aminoglycoside-Induced
Species: Homo sapiens
Database: Enrichr library PhenGenI Association 2021
Set type: genes mapped to variants associated with a trait
Resource: https://www.ncbi.nlm.nih.gov/gap/phegeni

Genes (21):
RIOK2, CNTN4, TRI-TAT2-1, MIR548AG1, TRR-TCG4-1, TRX-CAT1-3, WFS1, RPL17P19, LINC01163, POU6F1, YTHDF1P1, MAP1LC3B2, SPRING1, ST6GALNAC5, MGMT, RPL21P17, FAM167A-AS1, ZFP36L2, FAF2, FAM167A, OSBPL5
